ATP6AP2 (Homo sapiens): relations recorded in MSigDB transcription factor motif sets

ATP6AP2 has its expression controlled by E4F1; ESRRA; RORA; SF1; VSX1; ZHX2.